Relations of Homo sapiens ROBO4 in MSigDB transcription factor motif sets, through Pathway Commons

ROBO4 has its expression controlled by CEBPA; ELF2; ETS2; FOXA1; FOXO4; HNF1A; LEF1; MAZ; REPIN1.